GeneRIF Biological Term Annotations
Organism: Homo sapiens
Source: Harmonizome
Statements describing functions of genes distilled from biomedical publications

laughter: CHGA, LEP, SLC6A4
s366: RPL37, SSB
cyanosis: HBG2, NPPB
  A bluish or purplish discoloration of the skin and mucous membranes due to an increase in the amount of deoxygenated hemoglobin in the blood or a structural defect in the hemoglobin molecule. (Human Phenotype Ontology, HP_0000961)
pbox: AR, VDR
cystica: APOB, APOE, KCNE2
shu9119: MC3R, MC4R, MC5R
hydroxyethyl: ABCB1, PLG, SERPINF2
pap2a: PLPP1, TP73
phalangeal: HRAS, KRAS
indirubin: CDC25B, EGF, EGFR
l55: IGF2, IGF2R
deoxyribonucleoside: NUDT5, PITPNM1
s138g: IL10, IL10RA
hypotrophy: MTHFD1, MTM1, SELP
microspherule: DAXX, MCRS1, UBR5
psoriasiform: IL15RA, IL17A, IL17C, IL22, MSMO1
maxillofacial: BAX, BCL2, CD44
ivermectin: ABCG2, CYP3A4, CYP3A5, P2RX4
  A mixture consisting of >= 90% 22,23-dihydroavermectin B1a (R = Me) and <= 10% 22,23-dihydroavermectin B1b (R = H). A semi-synthetic derivative of abamectin, it is used as a broad-spectrum antiparasite medication, particularly against worms (except tapeworms), although it is also effective against most mites and some lice. (Chemical Entities of Biological Interest Ontology, CHEBI_6078)
hmgic: CDK4, HMGA1, HMGA2, MDM2
mgso4: ADAMTS13, IL1B, IL1RN, VWF
dexmedetomidine: ADRA2A, ADRA2C, CYP2A6, PRKCB
methylmercury: CYP3A4, GSTM1, GSTT1, OGG1, PIGB
frzb: DKK1, FRZB, GREM1, LRP5, LRP6, MET
  frizzled-related protein. The protein encoded by this gene is a secreted protein that is involved in the regulation of bone development. Defects in this gene are a cause of female-specific osteoarthritis (OA) susceptibility. [provided by RefSeq, Apr 2010] (NCBI Entrez Gene Database, 2487)
ccr: ABL1, AR
  Catalysis of the reduction of crotonyl-CoA to butyryl-CoA. (Gene Ontology, GO_0043880)
p53p72: MDM2, TP53
filopodium: ACTA1, CEP135, FSCN2
  Thin, stiff protrusion extended by the leading edge of a motile cell such as a crawling fibroblast or amoeba, or an axonal or dendritic growth cone, or a dendritic shaft. (Gene Ontology, GO_0030175)
mir30aeya2: EYA2, MIR30A
s1219: ATM, TP53BP1
flecainide: KCNB1, KCNH2
mir4853p: MAT1A, TOP2A
